# Tbx21

Organism: Mus musculus
Source: miEAA, miRTarBase mature

microRNAs (2):
- mmu-miR-29b-3p
- mmu-miR-29a-3p
